# RUSC1-AS1 (RUSC1 antisense RNA 1)

Organism: Homo sapiens
Source: LncTarD

Positively regulated targets (1):
- NOTCH3 (notch receptor 3): Hepatocellular carcinoma, ceRNA(miR-7-5p), cell proliferation(+);apoptosis process(-);Notch signaling pathway(+); PMID 32701359

Negatively regulated targets (3):
- CDKN1A (cyclin dependent kinase inhibitor 1A): Breast cancer, cell proliferation(+);cell viability(+);colony formation(+);cell cycle(+);cancer progression(+);apoptosis process(-); PMID 31378902
- KLF2 (KLF transcription factor 2): Breast cancer, cell proliferation(+);cell viability(+);colony formation(+);cell cycle(+);cancer progression(+);apoptosis process(-); PMID 31378902
- miR-340-5p: Osteosarcoma, sponge, PI3K/AKT signaling pathway(+); PMID 34048366
